Organism: Rattus norvegicus
Source: miEAA, GO Annotations indirect mature

microRNAs (5):
rno-miR-129-5p, rno-miR-9a-5p, rno-miR-29a-3p, rno-miR-1-3p, rno-miR-206-3p

microRNA set: gliogenesis (GO:0042063)
